# PMC3139433__F4

Organism: Homo sapiens
Source: Harmonizome dataset PFOCR Pathway Figure Associations 2023
Set type: pathway

Identification of predictive markers of cytarabine response in AML by integrative analysis of gene-expression profiles with multiple phenotypes (Pathway Figure Optical Character Recognition, )

Genes (62):
- RAF1 (Raf-1 proto-oncogene, serine/threonine kinase)
- FGF2 (fibroblast growth factor 2)
- TNF (tumor necrosis factor)
- ZMIZ1 (zinc finger MIZ-type containing 1)
- SRC (SRC proto-oncogene, non-receptor tyrosine kinase)
- ZSCAN12 (zinc finger and SCAN domain containing 12)
- AKR1C3 (aldo-keto reductase family 1 member C3)
- POMC (proopiomelanocortin)
- UBE2V1 (ubiquitin conjugating enzyme E2 V1)
- POLR3B (RNA polymerase III subunit B)
- GRB2 (growth factor receptor bound protein 2)
- NRP2 (neuropilin 2)
- RABAC1 (Rab acceptor 1)
- HRAS (HRas proto-oncogene, GTPase)
- SOD2 (superoxide dismutase 2)
- RB1 (RB transcriptional corepressor 1)
- CDKN1A (cyclin dependent kinase inhibitor 1A)
- PRKDC (protein kinase, DNA-activated, catalytic subunit)
- FGFR2 (fibroblast growth factor receptor 2)
- YEATS4 (YEATS domain containing 4)
- RXRA (retinoid X receptor alpha)
- YY2 (YY2 transcription factor)
- LCK (LCK proto-oncogene, Src family tyrosine kinase)
- SUMO1 (small ubiquitin like modifier 1)
- HDAC3 (histone deacetylase 3)
- CDKL5 (cyclin dependent kinase like 5)
- ADCY2 (adenylate cyclase 2)
- DDIT3 (DNA damage inducible transcript 3)
- SERINC3 (serine incorporator 3)
- TRIO (trio Rho guanine nucleotide exchange factor)
- MYC (MYC proto-oncogene, bHLH transcription factor)
- KDR (kinase insert domain receptor)
- FASLG (Fas ligand)
- HOXB7 (homeobox B7)
- SMAD4 (SMAD family member 4)
- P2RY2 (purinergic receptor P2Y2)
- GLI1 (GLI family zinc finger 1)
- GAS1 (growth arrest specific 1)
- FYN (FYN proto-oncogene, Src family tyrosine kinase)
- BSN (bassoon presynaptic cytomatrix protein)
- MAP3K7 (mitogen-activated protein kinase kinase kinase 7)
- IRS1 (insulin receptor substrate 1)
- ERBB2 (erb-b2 receptor tyrosine kinase 2)
- POLR3D (RNA polymerase III subunit D)
- PIK3C3 (phosphatidylinositol 3-kinase catalytic subunit type 3)
- JUN (Jun proto-oncogene, AP-1 transcription factor subunit)
- TEF (TEF transcription factor, PAR bZIP family member)
- GRIN1 (glutamate ionotropic receptor NMDA type subunit 1)
- ACIN1 (apoptotic chromatin condensation inducer 1)
- FOS (Fos proto-oncogene, AP-1 transcription factor subunit)
- CTNNB1 (catenin beta 1)
- VEGFA (vascular endothelial growth factor A)
- FAS (Fas cell surface death receptor)
- MAPK11 (mitogen-activated protein kinase 11)
- TF (transferrin)
- BRAF (B-Raf proto-oncogene, serine/threonine kinase)
- XIAP (X-linked inhibitor of apoptosis)
- MAX (MYC associated transcriptional regulator X)
- CHEK1 (checkpoint kinase 1)
- RAB3A (RAB3A, member RAS oncogene family)
- CHN1 (chimerin 1)
- PPM1F (protein phosphatase, Mg2+/Mn2+ dependent 1F)

Study: PMC3139433
Link: https://pfocr.wikipathways.org/figures/PMC3139433__F4.html
